# PLS1-AS1

Organism: Homo sapiens
Source: Enrichr library lncHUB lncRNA Co-Expression
Set type: genes whose expression correlates most with the named gene across public RNA-seq samples
Resource: https://amp.pharm.mssm.edu/lnchub/

Genes (100):
PLCB4 TAS2R46 TAS2R19 NFAT5 SLC12A2 PHC3 RBM41 LIN7C ZNF283 POU5F2 TAS2R4 SATB2 ZNF124 OR6A2 FRYL GPCPD1 ZNF852 DIP2C-AS1 BRCA2 LCOR CCDC122 OCLM ZNF451 PGGT1B WDR74
AVL9 PRSS48 ROCK2 ADAM32 MTRNR2L4 GLIPR1L1 ZNF326 TAS2R50 KDM7A FRK TYW5 VPS13A RPS6KA3 RC3H1 GPR18 PUS7L SUGT1 OR10A5 GCNT7 SCML1 ZNF891 TAS2R13 KCNRG NHLRC2 ZNF81
INTS6 UBN2 CD200R1L PBOV1 GPR82 ANKRD61 LPP NEBL BRWD3 CHORDC1 OR2AG1 MAP3K2 ZNF460 ZNF800 FSIP2 GDAP2 PTBP3 DGKH MMS22L ZNF518A DIAPH2 EEA1 SLC35A3 TAS2R3 HAPSTR1
XPO4 ARL13A SLC30A7 N4BP2L2 DNAJB14 OR2D3 UBE3D HYCC2 NOPCHAP1 POF1B SHPRH SLC9C1 AKAP11 ARL5B OR10A2 PLEKHA3 INO80D RLIM XIAP TAS2R30 TRIM13 NUFIP2 USP45 GPR52 PRELID2
